Organism: Drosophila melanogaster
Source: Gene Ontology annotations
Aspect: cellular component
Evidence codes: IBA biological aspect of ancestor; IDA direct assay; IEA electronic annotation

Genes annotated directly (5):
- SA1 (Stromalin 1): part of, IDA PMID:17909832; IBA
- SA2 (Stromalin 2): part of, IBA
- SMC1 (Structural maintenance of chromosomes 1): part of, IDA PMID:17909832; IEA; IBA
- SMC3 (Structural maintenance of chromosomes 3): part of, IDA PMID:15375666
- vtd (verthandi): part of, IDA PMID:15375666; IDA PMID:17909832; IEA; IBA

Further genes annotated to more specific terms (3):
- c(2)M (crossover suppressor on 2 of Manheim)
- solo (sisters on the loose)
- sunn (sisters unbound)

GO term: cohesin complex
A protein complex that is required for sister chromatid cohesion in eukaryotes. The cohesin complex forms a molecular ring complex, and is composed of structural maintenance of chromosomes (SMC) and kleisin proteins. For example, in yeast, the complex is composed of the SMC proteins Smc1p and Smc3p, and the kleisin protein Scc1p. In vertebrates, the complex is composed of the SMC1 (SMC1A or SMC1B) and SMC3 heterodimer attached via their hinge domains to a kleisin (RAD21, REC8 or RAD21L) which links them, and one STAG protein (STAG1, STAG2 or STAG3).
Identifier: GO:0008278
Synonyms: SMC/kleisin ring complex
Parent terms: is a protein-containing complex; part of chromosome
Child terms with annotated genes: mitotic cohesin complex (2); meiotic cohesin complex (7)
